Gene set: Bleeding disorder due to P2Y12 defect ORPHA:36355
Species: Homo sapiens
Database: Enrichr library Orphanet Augmented 2021
Set type: genes associated with a disease
Resource: http://www.orphadata.org/

Genes (101):
ADGRE3, ADORA3, AIF1, AKAP19, AOAH, BIN2, C1orf162, C1QA, C1QB, CABP5, CD163, CD180, CD300A, CD300LF, CD84, CD86, CLEC12A, CLEC1B, CLEC7A, CLEC9A, CMTM5, CR1, CSF1R, CSF3R, CX3CR1,
CXCR2P1, CYBB, EVI2A, F13A1, FCER1G, FCGR2A, FCGR2C, FCGR3A, FCGR3B, FCN1, FGD2, FGL2, FGR, FPR1, GAPT, GGTA1P, GIMAP4, GIMAP7, GLT1D1, GP9, GPR34, HAVCR2, HBA2, HBB, HCK,
HK3, IGSF6, IPCEF1, IRAG1, ITGAM, ITGAX, LILRA1, LILRA4, LILRB2, LILRB4, LOXHD1, LRRC25, LRRK2, LST1, LY6G6F, LY86, MARCHF1, MNDA, MPEG1, MS4A14, MS4A4A, MS4A6A, MS4A7, N4BP2L1, NCOA1,
NPL, P2RY12, P2RY13, P2RY14, PECAM1, PF4, PLEK, PPBP, PRKCB, PTCRA, PTP4A2P2, RGS18, RNASE6, SELP, SIGLEC10, SIGLEC9, SLA, SLC24A4, SPI1, TLR7, TLR8, TM6SF1, TREML1, TYROBP, VSIG4,
WDFY4
